# dopamine biosynthetic process

Organism: Bos taurus
Source: Gene Ontology annotations
Aspect: biological process
Evidence codes: IEA electronic annotation

The chemical reactions and pathways resulting in the formation of dopamine, a catecholamine neurotransmitter and a metabolic precursor of noradrenaline and adrenaline.

Genes annotated directly (2):
- DDC (dopa decarboxylase): involved in, IEA
- TH (tyrosine hydroxylase): involved in, IEA

Identifier: GO:0042416
Synonyms: dopamine anabolism; dopamine biosynthesis; dopamine formation; dopamine synthesis
Parent terms: is a dopamine metabolic process; is a catecholamine biosynthetic process
Child terms with annotated genes: dopamine biosynthetic process from tyrosine (1)
